ABarp(WBbt:0006653)
Caenorhabditis elegans, WormEnrichr library Anatomic Associations WormBase 2018

Set type: genes associated with an anatomical structure

Genes (13):
ceh-13, inx-3, lit-1, mes-3, mrg-1, nhr-2, plp-1, scc-1, sdz-33, sdz-36, sdz-4, sun-1, wee-1.1
